# HP_DIGITAL_FLEXOR_TENOSYNOVITIS

Organism: Homo sapiens
Source: MSigDB 2026.2.Hs, Human Phenotype Ontology

Digital flexor tenosynovitis. Inflammation of the flexor digitorum tendon, often associated with the Kanavel signs: (i) finger held in slight flexion, (ii) fusiform swelling, (iii) tenderness along the flexor tendon sheath, and (iv) pain with passive extension of the digit. [https://orcid.org/0000-0002-0736-9199, PMID:16443118]

Members (6):
CD244, CIITA, IL10, NFKBIL1, SLC22A4, TTR

Exact source: HP:0012276
